Gene set: Giant Cell Arteritis
Species: Homo sapiens
Database: Harmonizome dataset DisGeNET Gene-Disease Associations
Link: https://www.disgenet.org/browser/0/1/0/C0039483
Set type: disease
Association: gene-disease associations curated from genetic association studies
Measurement: genetic association by data aggregation from genome-wide association and other genetic association studies

Genes (243):
ACHE, ACR, ACTB, AKR1B1, ALB, ANGPT1, ANGPT2, ANP32B, ANXA1, ARHGAP24, ARHGEF2, ARMH1, BANK1, BLK, CAV1, CBLL2, CCDC6, CCL2, CCL5, CCN1, CCND1, CCR2, CCR5, CCR6, CD226,
CD24, CD274, CD40, CD40LG, CD6, CD68, CD83, CDCA5, CDK5R1, CDKN1A, CDKN2A, CDKN2D, CDS1, COL18A1, CRH, CRP, CSF2, CSF3, CSK, CTLA4, CTNNB1, CX3CL1, CX3CR1, CXCL10, CXCL11,
CXCL8, CXCR3, CXCR4, DAP, DKK3, DNMT3B, EBNA1BP2, ECE1, EDN1, EDNRB, EGFR, ELN, ERBB2, ERCC5, ESR1, ESR2, F9, FAF1, FAM167A, FAS, FASLG, FCGR2A, FCGR2B, FCGR3A, FCGR3B,
FCN2, FGF13, FGF2, FIP1L1, FOLR2, GADD45A, GADD45B, GADD45G, GALNT2, GCA, GCHFR, GYPA, HIF1A, HLA-B, HLA-DQA1, HLA-DQB1, HLA-DRB1, HLA-DRB3, HLTF, ICAM1, IFNA1, IFNA13, IFNG, IFNGR1, IKBKB,
IL10, IL12A, IL12RB2, IL17A, IL17D, IL1A, IL1B, IL1RN, IL2, IL21, IL21R, IL22, IL23A, IL23R, IL27, IL2RA, IL3, IL31, IL32, IL33, IL33R, IL37, IL4, IL6, IL6R,
IL9, IRAK1, IRF5, ITGA2B, ITGAM, ITGB3, JAG1, KLRC4-KLRK1, KLRK1, KRT15, LANCL1, LMLN, LMNA, LOC105375355, LTB, MAPK1, MAPK8, MBD4, MBL2, MDM2, MECP2, MFGE8, MICA, MIF, MMP12,
MMP2, MMP3, MMP9, MNAT1, MOCOS, MPO, MSMB, MST1, MT-CO2, MTHFR, MTRR, MUL1, MX1, MYDGF, NEDD4, NFKB1, NOS2, NOS3, P4HA2, PCNA, PDCD1, PEBP1, PIK3C3, PIK3CA, PIK3CB,
PIK3CD, PIK3CG, PLA2G1B, PLA2G2A, PLA2G6, PLCE1, PLCL1, PLG, POU2F3, PRKN, PSMD7, PTEN, PTGS2, PTPN22, PTX3, RABEPK, RASSF1, RASSF5, RASSF6, RBM45, REG1A, RHCE, RPL17, RPL17-C18orf32, RPSA,
S100A8, S100A9, SELE, SEMA3B, SETD2, SHMT1, SLC12A9, SLC25A19, SMAD4, SMCP, SMUG1, SNCA, SPATA2, STAT1, STAT4, TAFAZZIN, TERT, TGFB1, TGFBR1, TGFBR2, TLR4, TMPRSS13, TNF, TNFAIP3, TNFRSF11A,
TNFSF13, TNFSF13B, TP53, TP53BP1, TP63, TP73, TRAF1, TRAF6, TSBP1, TYMS, VCAM1, VEGFA, WWOX, WWTR1, XRCC1, XRCC2, XRCC3, ZC4H2
